L-lysine transmembrane transporter activity
Nakaseomyces glabratus CBS 138, Gene Ontology annotations

Enables the transfer of L-lysine from one side of a membrane to the other. L-lysine is 2,6-diaminohexanoic acid.

Identifier: GO:0015189
Parent terms: is a basic amino acid transmembrane transporter activity; is a L-amino acid transmembrane transporter activity
Aspect: molecular function
Evidence codes: IEA electronic annotation

Genes annotated directly (3):
- CAGL0G03619g: enables, IEA
- CAGL0J01375g: enables, IEA
- CAGL0E06468g: enables, IEA
